GO term: Mpp10 complex
Species: Caenorhabditis elegans
Database: Gene Ontology annotations
Description: A protein complex that forms a subcomplex of the 90S preribosome. In S. cerevisiae, it is composed of Mpp10p, Imp3p and Imp4p.
Identifier: GO:0034457
Parent terms: is a nuclear protein-containing complex; part of nucleolus; part of 90S preribosome
Aspect: cellular component
Evidence codes: IBA biological aspect of ancestor; IEA electronic annotation

Genes annotated directly (3):
- C48B6.2 (U3 small nucleolar ribonucleoprotein imp3): part of, IBA
- Y75B8A.7 (U3 small nucleolar ribonucleoprotein MPP10): part of, IEA; IBA
- ZK795.3 (Brix domain-containing protein ZK795.3): part of, IBA; IEA
